# Joubert syndrome 26

Organism: Homo sapiens
Source: GenCC gene-disease validity submissions

Genes (1):
- KATNIP (katanin interacting protein): strong (autosomal recessive, Labcorp Genetics (formerly Invitae)) PMID:26714646 PMID:27245168; strong (autosomal recessive, PanelApp Australia) PMID:26714646 PMID:27245168

Identifier: MONDO:0014771
